Organism: Caenorhabditis elegans
Source: WormBase anatomy annotations

Genes expressed here (7):
- egl-18 (Putative transcription factor egl-18): WBPaper00004833
- elt-6 (Transcription factor elt-6): WBPaper00040986; WBPaper00004833
- hcp-3 (Histone H3-like centromeric protein hcp-3): uncertain, WBPaper00005281
- hlh-2 (Helix-loop-helix protein hlh-2): WBPaper00002826
- pal-1 (Homeobox protein pal-1): WBPaper00040986; WBPaper00004499
- pes-1 (Forkhead box protein pes-1): WBPaper00001926
- ten-1 (EGF-like domain-containing protein;Teneurin-1;Tox-GHH domain-containing protein): WBPaper00025239

Genes expressed here: WBPaper00040986 (33):
pbrm-1, R144.3, cnd-1, die-1, saeg-2, T22C8.3, swsn-7, attf-4, hmg-1.2, myrf-2, tbx-11, sup-37, sma-9, unc-130, cep-1, ceh-36, C25D7.10, dsl-1, ceh-21, C50F7.5, lin-26, egl-27, ceh-41, dhhc-10, eef-1A.1,
nhr-67, fkh-4, cdc-5L, lin-11, pha-4, nhr-49, ceh-6, dpl-1

Structure: ABplpappp
embryonic cell
Identifier: WBbt:0006390
Parent terms: is a embryonic cell
